dehydroascorbic acid transport
Danio rerio, Gene Ontology annotations

The directed movement of dehydroascorbate into, out of or within a cell, or between cells, by means of some agent such as a transporter or pore. Dehydroascorbate, 5-(1,2-dihydroxyethyl)furan-2,3,4(5H)-trione, is an oxidized form of vitamin C.

Identifier: GO:0070837
Synonyms: dehydroascorbate transport
Parent terms: is a vitamin transport
Aspect: biological process
Evidence codes: IBA biological aspect of ancestor

Genes annotated directly: involved in, IBA (7):
slc2a11a, slc2a11b, slc2a15a, slc2a3a, slc2a1c, slc2a9l1, slc2a1b
